adult antennal lobe projection neuron DC3 adPN
Drosophila melanogaster, Alliance of Genome Resources curated wild-type expression

Adult uniglomerular antennal lobe projection neuron from the ad neuroblast (ALad1) lineage whose dendrites mainly innervate antennal lobe glomerulus DC3. This is the sixth cell type to be generated post-embryonically by neuroblast ALad1 (Yu et al., 2010). The axons of these neurons innervate a small area at the anterior edge of the lateral horn, in a similar region to VL2a and VA1lm PNs. There are around three of these per hemisphere, they fasciculate with the medial antennal lobe tract and they are cholinergic (Bates et al., 2020).

Identifier: FBbt:00040000
Synonyms: DC3 adPN; DC3_adPN; iACT (DC3); mALT (DC3)
Parent terms: is a secondary neuron; is a adult olfactory projection neuron; is a antennal lobe projection neuron to mushroom body; is a adult antennal lobe projection neuron to lateral horn; is a adult cholinergic neuron; is a adult uniglomerular antennal lobe projection neuron adPN

Genes expressed here (1):
- acj6 (abnormal chemosensory jump 6): (adult stage, in situ reporter) PMID:20808769
